Cell type: Hypodermis cell, Skin
Species: Mus musculus
Database: CellMarker 2.0
Papers: Lef19 expression in fibroblasts maintains developmental potential in adult skin to regenerate wounds. eLife 2020 (PMID 32990218)
Tissue: Skin
Condition: normal

Marker genes (1):
- Ly6a (lymphocyte antigen 6 family member A): experiment (PMID 32990218)
